Organism: Homo sapiens
Source: Rat Genome Database disease ontology annotations
Evidence codes: IAGP association of genotype and phenotype; ISS sequence or structural similarity

Genes annotated directly (2):
- LOC130065670: IAGP from ClinVar
- DNMT3B (DNA methyltransferase 3 beta): IAGP from ClinVar; IAGP from OMIM; IAGP from ClinVar PMID:10588719; 15 more

Disease: immunodeficiency-centromeric instability-facial anomalies syndrome 1
An immunodeficiency-centromeric instability-facial anomalies syndrome characterized by autosomal recessive inheritance, facial dysmorphism and immunoglobulin deficiency of lymphocytes that has material basis in homozygous or compound heterozygous mutation in the DNMT3B gene on chromosome 20q11.2.
Identifier: DOID:0090008
Synonyms: CENTROMERIC INSTABILITY OF CHROMOSOMES 1,9 AND 16 AND IMMUNODEFICIENCY; CIID; ICF1; ICF syndrome 1; IMMUNE DEFICIENCY, VARIABLE, WITH CENTROMERIC INSTABILITY OF CHROMOSOMES 1, 9, AND 16
Parent terms: is a immunodeficiency-centromeric instability-facial anomalies syndrome
